sensory organ precursor cell division
Drosophila melanogaster, Gene Ontology annotations

The series of four asymmetric divisions undergone by the sensory organ precursor cells to generate cells that have distinct cell fates. For example, in the external sensory organ, the precursor cells give rise to one multidendritic neuron and four additional cells (the socket, shaft, sheath cells and the external sense neuron).

Identifier: GO:0045035
Synonyms: sense organ precursor cell division
Parent terms: is a asymmetric cell division; part of sensory organ development
Aspect: biological process
Evidence codes: IGI genetic interaction; IMP mutant phenotype

Genes annotated directly (10):
- dap (dacapo): involved in, IMP PMID:15829522
- scra (scraps): involved in, IMP PMID:18295597
- numb (numb): involved in, IMP PMID:16139215
- l(2)gd1 (lethal (2) giant discs 1): involved in, IMP PMID:17084357
- Dref (DNA replication-related element factor): involved in, IMP PMID:21478632
- Ehbp1 (Eps15 homology domain containing protein-binding protein 1): involved in, IMP PMID:22213802
- spdo (sanpodo): involved in, IMP PMID:16113648; IMP PMID:19906847
- CycE (Cyclin E): involved in, IMP PMID:15829522
- IKKepsilon (I-kappaB kinase epsilon): involved in, IGI with Diap1 PMID:19822670
- Diap1 (Death-associated inhibitor of apoptosis 1): involved in, IGI with IKKepsilon PMID:19822670
